PMC7981264-NIHMS1666748-supplement-1666748 Supp Data9.xlsx-Terms With Genes Dn Grade Renal-Symbol
Homo sapiens, Enrichr library Rummagene signatures

Study: PMC7981264
Set type: gene sets mined from supplementary tables of open-access papers
Resource: https://rummagene.com/

Labelled down (646):
ABHD14B, ABI1, ABI2, ABL1, ACYP1, ADARB1, ADCY5, ADGRF5, ADGRL4, ADH5, ADIPOQ, AFAP1L1, AFAP1L2, AGFG2, AGO1, AGO3, AGRN, AK1, AK5, AKR7A2, AKR7A3, AKR7L, AKT1, ALDH3A1, ALDH9A1,
ALKBH4, AMOT, AMOTL1, ANKFY1, ANKRD10, ANKRD50, APBA1, APBB1, APBB2, APEX1, APPL1, ARAP3, ARHGAP17, ARHGAP24, ARHGAP31, ARHGAP42, ARHGAP5, ARHGAP6, ARHGEF12, ARHGEF17, ARHGEF40, ARHGEF7, ARID4A, ARL15, ARPC1A,
ARPIN, ARVCF, ASAP2, ATG2B, ATP6V1G2, ATXN3, BAG1, BAG4, BAG5, BANF1, BBS1, BCAM, BRD3, BRF1, BSPRY, CA4, CABLES1, CACNA2D1, CADPS2, CALCRL, CALM1, CASKIN2, CAVIN1, CAVIN2, CAVIN3,
CBX1, CBX6, CCDC102A, CCDC85B, CCDC85C, CD200, CD248, CD34, CD36, CD99L2, CDC42BPA, CDC42BPB, CDC42EP1, CDC42EP5, CDH13, CDH5, CDKN1C, CENPV, CEP112, CEP135, CEP170B, CEP44, CEP68, CFL2, CGGBP1,
CHAMP1, CIRBP, CIZ1, CLASP2, CLASRP, CLEC14A, CMA1, CNN3, COL15A1, COL18A1, COL6A2, COMMD1, COPS7A, COPS9, CPA3, CPNE2, CREB1, CRIP2, CRK, CRMP1, CROCC, CRPPA, CRTC3, CRYL1, CRYM,
CSPG4, CTBP1, CTDSPL2, CYGB, CZIB, DAB2IP, DAG1, DAPK3, DCLK2, DCP1A, DCTN1, DCTN2, DCUN1D4, DDAH1, DDAH2, DDT, DDTL, DDX1, DGKH, DHX40, DIP2A, DLG3, DMD, DNAJC8, DOCK6,
DOCK9, DPH6, DPYSL2, DTD2, DYNC1I2, DYNC2H1, E2F4, ECSCR, EFNB2, EHD2, EHD3, EHD4, EHMT2, EIF4E3, ELAC1, EML1, ENOPH1, ENTR1, EPB41L1, EPB41L5, EPC2, EPHB4, EPHX2, EPM2A, EPM2AIP1,
EPN2, ERC1, ERF, ERG, ESAM, ESD, EXOC3L2, EXOC6B, EXOC7, F9, FABP4, FAM171A1, FARP1, FBXL3, FERMT2, FEZ2, FGD5, FGFR1OP2, FILIP1, FKBP1A, FKBP1C, FKBP3, FKBP7, FLI1, FMNL3,
FRMD3, FUBP3, GAB1, GABPB2, GGT5, GIPC2, GIT1, GLO1, GLOD4, GMPR2, GNG11, GOT1, GPHN, GRB10, GUCY1A1, GUCY1A2, GUCY1B1, H1-0, H2AC4, H2AC8, HAAO, HABP4, HAMP, HCFC1, HDAC5,
HDDC3, HDGFL3, HDHD2, HES1, HID1, HIP1, HMBOX1, HMGB1, HMGN5, HNRNPA3, HNRNPDL, HNRNPH2, HNRNPLL, HOXC10, HOXD8, HPF1, HPGDS, HRC, HSPG2, HTRA2, HYCC1, HYI, HYKK, ICAM2, IFITM2,
IFITM3, IL33, ILK, IMPA2, IMPACT, INPP5A, IQSEC1, IRF2BP1, ISYNA1, ITGA1, ITGA6, ITGA7, ITGA8, ITPKB, JAM2, JAM3, JCAD, KANK2, KANK4, KHDRBS3, KIAA1217, KIF1C, KMT2A, KMT2B, KTN1,
L3MBTL3, LAMA5, LAMB1, LAMB2, LAMC1, LANCL1, LBH, LDB3, LIMD1, LIMS2, LIN54, LIX1L, LLGL1, LLGL2, LMNA, LMNB2, LPP, LRRC32, LUZP1, LZTS1, LZTS2, MAGI1, MAMDC2, MAP2, MAP4K2,
MAP4K5, MAPK12, MAPK3, MAPT, MARK1, MARK3, MATN2, MCAM, MCC, MCF2L, MECP2, MEF2A, MEF2C, MEF2D, MEIS1, METTL3, MIDEAS, MINDY2, MMRN2, MOCS3, MPI, MPRIP, MRTFB, MTA1, MTAP,
MTFR1L, MTHFD1, MTMR12, MTSS1, MTURN, MYCT1, MYL3, MYO1C, MYO1D, MYOM1, MYOZ1, NAPRT, NAXD, NCBP3, NCK2, NCKAP1, NCKIPSD, NCOA7, NDRG2, NEGR1, NEK9, NELFA, NELFB, NELFE, NES,
NFIA, NFIB, NFKB1, NFKBIA, NGLY1, NHEJ1, NHERF2, NHS, NHSL2, NID1, NID2, NKIRAS2, NMNAT1, NOS1, NOS3, NOSTRIN, NOVA1, NOVA2, NPY, NR2F1, NR2F2, NRF1, NRGN, NRIP2, NSMCE3,
NT5C, NT5DC2, NTAN1, NTHL1, NTN4, NUDT14, NUDT15, NUMA1, NUMB, ODF2, OPHN1, OPLAH, OSBPL1A, OTUD7B, PACS2, PAFAH1B1, PAFAH1B2, PAGR1, PAIP2B, PALM, PALMD, PANK4, PAPLN, PARD3B, PARK7,
PARVA, PAWR, PBX1, PBX2, PCBP1, PCGF2, PCIF1, PDCD4, PDE1B, PDE2A, PDE5A, PDGFD, PDGFRB, PDLIM2, PEAK1, PEAR1, PEBP1, PECAM1, PER3, PGM2, PGM5, PHC2, PHC3, PHF1, PHF2,
PHLDB1, PI16, PIK3C2A, PIN1, PIP4K2B, PITPNC1, PKIG, PKN2, PLAT, PLCB3, PLCD1, PLCL1, PLEKHA7, PLPBP, PLPP3, PLVAP, PODXL, POLI, POLR2M, POU3F3, PPCDC, PPFIBP1, PPM1F, PPP1R12A, PPP1R12B,
PPP1R12C, PPP1R13B, PPP1R3E, PPP1R9B, PPP3R1, PPP4R3A, PPP5C, PRKAR2A, PRKD1, PRKG1, PRPF40B, PRPSAP2, PRXL2B, PSIP1, PSMB7, PSMD5, PTGR2, PTK2, PTPRB, PTPRG, PURA, QDPR, R3HCC1, RABEP1, RABGAP1,
RAD23B, RAI14, RALGAPA1, RALYL, RAMP2, RAPGEF2, RAPGEF3, RAPGEF4, RAPH1, RASA4, RASA4B, RASAL2, RASIP1, RAVER2, RBFOX2, RBM15B, RBM5, RBMS3, RBP7, RBPMS, RBPMS2, RBSN, RCBTB2, REN, RERG,
RFLNB, RGCC, RGL2, RGN, RHBDF1, RING1, ROCK1, ROCK2, RSF1, RSU1, RTCB, RTRAF, S1PR1, SBF2, SCRN2, SENP8, SERPINA5, SESTD1, SETD3, SETMAR, SF3B2, SGSM3, SH2B1, SH3BGRL, SH3BP4,
SH3D19, SHANK3, SHPK, SHROOM2, SHROOM4, SIK2, SLC44A2, SLCO2A1, SLIT3, SLMAP, SMAD4, SMC5, SMC6, SNRK, SNTA1, SNTB2, SNX15, SOD3, SORBS2, SORBS3, SOS2, SOX13, SOX6, SPATA18, SPIN1,
SPTBN1, SRF, SRR, SRSF11, SRSF5, SSBP2, STRIP1, STRN, STRN3, STRN4, STXBP1, SUN1, SUSD2, SVIL, SWAP70, SYDE1, SYN2, SYNJ1, TACC1, TAF4, TAF9B, TANC1, TBC1D4, TBCEL, TBX2,
TBX3, TCEAL1, TCF4, TEAD3, TEF, TEK, TGFB1I1, TGFBR2, THAP11, THAP12, THTPA, THY1, TINAGL1, TJP1, TJP2, TLN1, TLN2, TMOD1, TMOD2, TNN, TNS1, TNS2, TNS3, TOM1L1, TOM1L2,
TPK1, TPPP3, TPSAB1, TPSB2, TRAF6, TRIM3, TRIM32, TRIOBP, TRIP6, TSC22D1, TSEN54, TSLIG3B, TSLIG3C, TSR2, TTC5, TTC7B, UACA, UBXN7, UCHL3, UHRF2, UNC5B, URM1, USP48, USP6NL, UTRN,
VCL, VPS37C, VWA1, WASF3, WDR20, WDR37, WRNIP1, WWC2, YAP1, YLPM1, ZBTB1, ZBTB16, ZBTB2, ZBTB40, ZFYVE21, ZHX1, ZMYND11, ZNF148, ZNF618, ZNF830, ZSCAN18
